Organism: Mus musculus
Source: Enrichr library TRRUST Transcription Factors 2019
Set type: curated targets of a transcription factor
Resource: https://www.grnpedia.org/trrust/

Genes (40):
Tgfb1, Gadd45b, Skil, Ocln, Hgf, Nkx2-5, H19, Sstr2, Dsg4, Cdkn2b, Cxadr, Col2a1, Snai1, Nkx2-1, Bmpr1b, Il9, Smad7, Id3, Tgfbr2, Gast, Id2, Il10, Scnn1a, Pparg, Tlx2,
Tnfsf13b, Muc5ac, Gsc, Vegfa, Fshb, Hhex, Cdkn1a, Mmp7, Afp, Ifi204, Jun, Cldn3, Tpsab1, Dapk1, Cdh1

Gene list: SMAD4 mouse
